Organism: Mus musculus
Source: miEAA, GO Annotations indirect mature

microRNAs (6):
mmu-miR-125b-5p, mmu-miR-19a-3p, mmu-miR-296-3p, mmu-miR-298-5p, mmu-miR-324-3p, mmu-miR-351-5p

microRNA set: negative regulation of L-glutamate import across plasma membrane (GO:0002037)
